negative regulation of Rac protein signal transduction
Macaca mulatta, Gene Ontology annotations

Any process that stops, prevents, or reduces the frequency, rate or extent of Rac protein signal transduction.

Identifier: GO:0035021
Synonyms: down regulation of Rac protein signal transduction; down-regulation of Rac protein signal transduction; downregulation of Rac protein signal transduction
Parent terms: is a regulation of Rac protein signal transduction; is a negative regulation of small GTPase mediated signal transduction
Regulates: negatively regulates Rac protein signal transduction
Aspect: biological process
Evidence codes: IBA biological aspect of ancestor; IEA electronic annotation

Genes annotated directly (3):
- ARHGAP24 (Rho GTPase activating protein 24): involved in, IBA
- ARHGAP44 (Rho GTPase activating protein 44): involved in, IBA; IEA
- STMN3 (stathmin 3): involved in, IEA
